Compounds and their targets, DGIdb
Organism: Homo sapiens

INAMRINONE LACTATE: PDE3A (inhibitor; ChEMBL)
MILRINONE LACTATE: PDE3A (inhibitor; ChEMBL)
ANAGRELIDE HYDROCHLORIDE: PDE3A (inhibitor; ChEMBL, GuideToPharmacology, TTD); PDE3B (inhibitor; ChEMBL)
US9388139, 12: PDE3B (TTD)
US8741907-compound-3: PDE3B (TTD)
K-134: PDE3B (inhibitor; ChEMBL); PDE3A (inhibitor; ChEMBL)
ENPROFYLLINE: PDE4A (TEND, TTD, TdgClinicalTrial); PDE4B (TEND, TdgClinicalTrial)
MM36 topical ointment: PDE4A (TTD)
AROFYLLINE: PDE4A (TTD)
ONO-6126: PDE4A (TTD)
ORISMILAST: PDE4A (TTD)
IC-485: PDE4A (TTD)
DENBUFYLLINE: PDE4A (TTD); PDE4B (TTD); PDE4D (TTD)
SOTB07: PDE4A (TTD); PDE4B (TTD); PDE4D (TTD)
GPD-1116: PDE4A (TTD); PDE4B (TTD); PDE4D (TTD)
MEM-1414: PDE4A (TTD); PDE4B (TTD); PDE4D (TTD)
LIRIMILAST: PDE4A (TTD); PDE4B (TTD); PDE4D (TTD)
AVE-8112: PDE4A (TTD); PDE4B (TTD); PDE4D (TTD)
TA-7906: PDE4A (TTD); PDE4B (TTD); PDE4D (TTD)
AN-2898: PDE4A (TTD, TdgClinicalTrial); PDE4B (TTD, TdgClinicalTrial); PDE4D (TTD)
RONOMILAST: PDE4A (TTD, TdgClinicalTrial); PDE4D (TTD); PDE4B (TTD, TdgClinicalTrial)
DG071: PDE4A (TdgClinicalTrial); PDE4B (TdgClinicalTrial)
CHF 6001: PDE4A (TdgClinicalTrial); PDE4B (TdgClinicalTrial)
IPL455: PDE4A (TdgClinicalTrial); PDE4B (TdgClinicalTrial)
OX914: PDE4A (TdgClinicalTrial); PDE4B (TdgClinicalTrial)
UK-500001: PDE4A (inhibitor; ChEMBL)
YM976: PDE4A (inhibitor; GuideToPharmacology)
PICLAMILAST: PDE4A (inhibitor; GuideToPharmacology, TTD); PDE4B (TTD); PDE4D (TTD)
TCMDC-125454: PDE4B (DTC); NR1I2 (DTC)
AWD-12-281: PDE4B (TTD); PDE4D (TTD); PDE4A (TTD)
MEM 1414: PDE4B (TdgClinicalTrial); PDE4A (TdgClinicalTrial)
PF-07038124: PDE4B (inhibitor; GuideToPharmacology)
EXAMPLE 2 [WO2013026797A1]: PDE4B (inhibitor; GuideToPharmacology)
NERANDOMILAST: PDE4B (inhibitor; GuideToPharmacology); PDE4A (inhibitor; GuideToPharmacology); PDE4D (inhibitor; GuideToPharmacology)
US10077269, Example 6: PDE4C (TTD)
ZINC584606052: PDE4C (TTD)
CS-W011402: PDE4C (TTD)
GSK-356278: PDE4D (TTD); PDE4A (TTD); PDE4B (TTD)
ZATOLMILAST: PDE4D (inhibitor; ChEMBL)
LEO 239652: PDE4D (inhibitor; GuideToPharmacology)
